Organism: Danio rerio
Source: Alliance of Genome Resources disease annotations
Evidence codes: IC inferred by curator; IEA electronic annotation

Associated genes (1):
- nyx (nyctalopin): implicated via orthology, IEA based on NYX (Hsa), Nyx (Mmu) | implicated, IC PMID:22325362

Disease: congenital stationary night blindness 1A
A congenital stationary night blindness that has material basis in mutation in the NYX gene on chromosome Xp11.4.
Identifier: DOID:0110870
Synonyms: congenital stationary night blindness 1A, X-linked; congenital stationary night blindness, type 1A; congenital stationary night blindness, with myopia; CSNB1A; CSNB, complete, X-linked; myopia-night blindness
Parent terms: is a congenital stationary night blindness; is a X-linked recessive disease
